# MHC class I protein complex

Organism: Sus scrofa
Source: Gene Ontology annotations
Aspect: cellular component
Evidence codes: IEA electronic annotation

A transmembrane protein complex composed of a MHC class I alpha chain and an invariant beta2-microglobin chain, and with or without a bound peptide antigen. Class I here refers to classical class I molecules.

Genes annotated directly (1):
- B2M (beta-2-microglobulin): part of, IEA

Identifier: GO:0042612
Parent terms: is a MHC protein complex
